PMC8933915-12935 2022 2542 MOESM1 ESM.xlsx-MCF-7-MET Vs MCF-7 CTR-Unnamed 1 MET
Homo sapiens, Enrichr library Rummagene kinases

Study: PMC8933915
Set type: gene sets mined from supplementary tables of open-access papers
Resource: https://rummagene.com/

Genes (177):
CREBRF, CLEC7A, SAMD4A, SLC6A16, HMOX1, ZNF277, BTN2A2, SLC35D2, TPCN1, CYP1A1, GRIP1, ULBP2, MBNL2, PCK2, OPTN, DTNA, TSPAN31, GSN, PSG4, DDIT4, PARP8, CREB5, GABARAPL1, CEACAM1, CD55,
PSG1, AKR1C4, RAB29, S100A14, RRAGD, PPFIBP2, PER3, TTC39B, SLC49A4, SBF2, UGT2B17, FOXN3, HERPUD1, PRSS8, BDKRB2, KDM5B, PSAT1, YPEL2, NUPR1, MAP1B, CLIC4, ASIC1, ABRAXAS1, ZFAND1, DDIT3,
BTN2A3P, UGT2B28, ENTPD1, SEL1L3, SESN2, PSG9, TMC4, UGT2B15, GABARAPL3, VAT1, ANXA9, PLEKHG1, PTCH1, NIPAL2, JMY, ULBP3, PSG3, ASS1, PCMTD1, RHOQ, PSG6, GPNMB, CCNG1, TPP1, BGN,
PCDH1, FBXL2, CDKN1A, ASNS, CD44, PTK2, PGM5, PHGDH, MXI1, ACSL1, NOA1, R3HDM2, ELF5, CEACAM7, PDE9A, LAMC1, RBMS2, ERICH2, ZMAT3, EPHA4, MR1, CHST11, ULBP1, TP53INP1, AKR1C2,
SLC6A9, CAPN2, ATP2B4, BNIPL, STC2, CAMLG, TMPRSS2, NTN4, VEGFA, DYRK1B, HNMT, LETMD1, RFX3, BTG2, SLC25A27, PSG7, DSC2, GDF15, NR1D1, UCP2, ABCA12, GPR137B, HDAC5, UGT2B4, KLHL36,
TMPRSS13, PSG8, SQSTM1, NIBAN1, AKR1C1, BTN2A1, UBE2H, UGT2B10, BAIAP2L1, IRF2BP2, PLXDC1, SELENOP, SLC12A6, SESN1, UGT2B11, ST6GALNAC6, ATF4, YPEL5, UGT2B7, KLF7, LCP1, KLHL24, OGA, SPRY1, PLD1,
AKR1C3, LMBRD1, CEACAM6, SLC7A11, ABCC3, PNRC1, CDON, TCP11L2, KDM7A, DRAM2, RAP1GAP, CALCOCO1, CHAC1, EPAS1, EID3, FAM171B, DBP, NOVA1, EDA2R, ZFAND3, CEACAM5, IL17RE, SLC43A1, AGO4, CDKL2,
ZNF217, ATXN1
